Organism: Homo sapiens
Source: Probes & Drugs

Targets (8):
- CYP3A4 (cytochrome P450 family 3 subfamily A member 4): biochemical pActivity 5.0
- KMT2A (lysine methyltransferase 2A): biochemical pActivity 4.4
- CYP2C19 (cytochrome P450 family 2 subfamily C member 19): biochemical pActivity 5.85
- MAPT (microtubule associated protein tau): biochemical pActivity 4.8
- CYP2C9 (cytochrome P450 family 2 subfamily C member 9): biochemical pActivity 5.05
- CYP1A2 (cytochrome P450 family 1 subfamily A member 2): biochemical pActivity 4.6
- MEN1 (menin 1): biochemical pActivity 4.4
- ALDH1A1 (aldehyde dehydrogenase 1 family member A1): biochemical pActivity 5.05

Compound: PD226986
